# Glomerulonephritis

Organism: Homo sapiens
Source: Harmonizome dataset DISEASES Experimental Gene-Disease Association Evidence Scores 2025
Set type: disease
Association: gene-disease associations by integrating evidence from experimental studies
Measurement: genetic association by data aggregation from genome-wide association and other genetic association studies

A nephritis that causes inflammation of the glomeruli located_in kidney. (Human Disease Ontology, DOID_2921)

Genes (219):
LY75, ITGB6, PLA2R1, HLA-DRB1, HLA-DQA1, PSORS1C1, POU5F1, CCHCR1, PSORS1C2, TCF19, C6orf15, GPSM3, NOTCH4, TNXB, HLA-DRB5, BTNL2, TSBP1, MUC22, HLA-DQA2, HLA-DQB2, DEFA3, DEFA1, DEFA1B, SLC44A4, ZBTB12,
C4A, C2, CFB, WHR1, EHMT2, NELFE, DXO, C6orf47, TNF, LY6G6F, CSNK2B, GPANK1, APOM, DDAH2, MPIG6B, LY6G5B, PRRC2A, BAG6, LTA, LY6G6C, LY6G6D, LTB, CLIC1, LST1, NCR3,
DEFA5, LY6G5C, AIF1, ABHD16A, DEFB1, DEFA4, DEFA6, HLA-DRA, EGFL8, AGPAT1, PBX2, FKBPL, RNF5, PPT2, PRRT1, ATF6B, AGER, SLC39A8, NFKB1, MANBA, HLA-C, CYP21A2, C4B, ITGAX, ITGAM,
COX6A2, ITGAD, ZNF843, ATP6V1G2, DDX39B, NFKBIL1, MSH5, SAPCD1, CAPZA2, MET, VARS1, LSM2, HSPA1B, HSPA1A, HSPA1L, NEU1, HLA-DOB, MUC21, DDR1, GTF2H4, VARS2, SFTA2, MUCL3, HLA-DPA1, HLA-DPB1,
COL11A2, HORMAD2, MTMR3, KCNT2, CFHR3, CFH, HLA-DOA, ATP1B2, SAT2, CD68, SENP3, SOX15, FXR2, EIF4A1, TNFSF13, TNFSF12, POLR2A, SHBG, MPDU1, CFL1, SNX32, AP5B1, RNASEH2C, MUS81, KAT5,
CTSW, OVOL1, FIBP, EFEMP2, RXRB, HSD17B8, RING1, SLC39A7, SNAPC4, PMPCA, SEC16A, CARD9, DNLZ, ENTR1, GPSM1, INPP5E, CCDC187, DUSP22, TXNL4B, DHODH, HPR, HP, ATXN1L, PKD1L3, ZNF821,
IST1, SLC35G6, ZBTB4, HLA-B, BRD2, TAP1, HLA-DMA, PSMB9, HLA-DMB, WRAP53, TP53, POLR1C, MRPS18A, RAPH1, CD28, ST6GAL1, RPL39L, LYN, XKR5, AGPAT5, ODF1, ZCCHC24, TAP2, PSMB8, PPIF,
ZMIZ1, FCRL4, EXT2, ACCS, ACCSL, VAV3, UQCR11, TCF3, PLK5, ADAMTSL5, MEX3D, MBD3, PUS10, RREB1, PAPOLG, REL, SSR1, MPRIP, TNFRSF13B, REEP3, JMJD1C, NLRP2, KIR3DL2, FCAR, KIR2DL4,
KIR3DL1, NCR1, NLRP7, TNFSF15, TNFSF8, IRF4, CCR6, RNASET2, RNF39, PPP1R11, HLA-A, FCRL5, FCRL2, FCRL3, IRF8, TNFSF4, PF4V1, CXCL1, CXCL6
